Phenotype: Central retinal vessel vascular tortuosity
Species: Homo sapiens
Database: Human Phenotype Ontology gene annotations
Description: The presence of an increased number of twists and turns of retinal blood vessels (arteries, arterioles, veins, venules).
Identifier: HP:0007768
Synonyms: Tortuosity of main retinal vessels
Parent terms: is a Retinal arterial tortuosity

Genes with this phenotype in their diseases (11):
- MT-ND4 (mitochondrially encoded NADH dehydrogenase 4): Leber hereditary optic neuropathy (OMIM:535000)
- NEK1 (NIMA related kinase 1): Orofaciodigital syndrome type 2 (ORPHA:2751, occasional)
- MT-ND6 (mitochondrially encoded NADH dehydrogenase 6): Leber hereditary optic neuropathy (OMIM:535000)
- MT-ND5 (mitochondrially encoded NADH dehydrogenase 5): Leber hereditary optic neuropathy (OMIM:535000)
- MT-ND2 (mitochondrially encoded NADH dehydrogenase 2): Leber hereditary optic neuropathy (OMIM:535000)
- MT-ATP6 (mitochondrially encoded ATP synthase 6): Leber hereditary optic neuropathy (OMIM:535000)
- SELENOI (selenoprotein I): Autosomal recessive complex spastic paraplegia due to Kennedy pathway dysfunction (ORPHA:506353, frequent)
- MT-CYB (mitochondrially encoded cytochrome b): Leber hereditary optic neuropathy (OMIM:535000)
- MT-ND4L (mitochondrially encoded NADH 4L dehydrogenase): Leber hereditary optic neuropathy (OMIM:535000)
- MT-ND1 (mitochondrially encoded NADH dehydrogenase 1): Leber hereditary optic neuropathy (OMIM:535000)
- MT-CO3 (mitochondrially encoded cytochrome c oxidase III): Leber hereditary optic neuropathy (OMIM:535000)
